Organism: Homo sapiens
Source: DSigDB
Evidence: ChEMBL activity

Targets (1):
- EHMT2 (euchromatic histone lysine methyltransferase 2): Potency 2238.7 nM

Compound: ICRF-193
